Organism: Gallus gallus
Source: Gene Ontology annotations
Aspect: biological process
Evidence codes: IEA electronic annotation

Genes annotated directly (1):
- VIL1 (villin 1): involved in, IEA

GO term: intestinal D-glucose absorption
Uptake of D-glucose into the blood by absorption from the small intestine.
Identifier: GO:0001951
Parent terms: is a intestinal hexose absorption
